# axial mesoderm development

Organism: Danio rerio
Source: ZFIN single-gene phenotypes, by affected structure or process
Aspect: biological process

The process whose specific outcome is the progression of the axial mesoderm over time, from its formation to the mature structure. The axial mesoderm includes the prechordal mesoderm and the chordamesoderm. It gives rise to the prechordal plate and to the notochord.

Genes whose perturbation gives this phenotype (2):
- noto (notochord homeobox): (disrupted) noto<n1/n1> ZDB-PUB-970812-3
- aldh1a2 (aldehyde dehydrogenase 1 family, member A2): (decreased process quality) aldh1a2<i26/i26> ZDB-PUB-011002-4

Further genes annotated to more specific terms (4):
- foxh1 (forkhead box H1)
- prmt8b (protein arginine methyltransferase 8b)
- tcf7l1a (transcription factor 7 like 1a)
- vsx1 (visual system homeobox 1 homolog, chx10-like)

Identifier: GO:0048318
Parent terms: is a mesoderm development
Child terms with annotated genes: axial mesoderm morphogenesis (5)
